microRNA set: GO0001895 retina homeostasis
Species: Mus musculus
Database: miEAA, miRWalk GO mature

microRNAs (2):
mmu-miR-9-5p, mmu-miR-223-3p
